Disease: liver glycogen storage disease
Species: Rattus norvegicus
Database: Alliance of Genome Resources disease annotations
Description: A glycogen storage disease that has material basis in homozygous or compound heterozygous mutation in the GYS2 gene which encodes glycogen synthase-2, on chromosome 12p12.
Identifier: DOID:0061271
Synonyms: glycogen storage disease 0, liver; GLYCOGEN STORAGE DISORDER DUE TO HEPATIC GLYCOGEN SYNTHASE DEFICIENCY; GSD 0a; GSD0A; GYS2-RELATED CONDITION; hypoglycemia with deficiency of glycogen synthetase in the liver
Parent terms: is a autosomal recessive disease; is a glycogen storage disease; is a liver disease
Evidence codes: IEA electronic annotation

Associated genes (1):
- Gys2 (glycogen synthase 2): implicated via orthology, IEA based on GYS2 (Hsa)
